DHQ
Homo sapiens, Probes & Drugs

Targets (9):
- DAO (D-amino acid oxidase): biochemical pActivity 4.47
- GRIN1 (glutamate ionotropic receptor NMDA type subunit 1): biochemical pActivity 5.01
- GRIN2A (glutamate ionotropic receptor NMDA type subunit 2A): biochemical pActivity 5.01
- GRIN2B (glutamate ionotropic receptor NMDA type subunit 2B): biochemical pActivity 5.01
- GRIN2C (glutamate ionotropic receptor NMDA type subunit 2C): biochemical pActivity 5.01
- GRIN2D (glutamate ionotropic receptor NMDA type subunit 2D): biochemical pActivity 5.01
- GRIN3A (glutamate ionotropic receptor NMDA type subunit 3A): biochemical pActivity 5.01
- GRIN3B (glutamate ionotropic receptor NMDA type subunit 3B): biochemical pActivity 5.01
- KDM4E (lysine demethylase 4E): biochemical pActivity 4.6
